Organism: Arabidopsis thaliana
Source: Gene Ontology annotations
Aspect: molecular function
Evidence codes: IDA direct assay

Genes annotated directly (1):
- HDA14: enables, IDA PMID:22404109

GO term: tubulin deacetylase activity
Catalysis of the reaction: N-acetyl(alpha-tubulin) + H2O = alpha-tubulin + acetate.
Identifier: GO:0042903
Parent terms: is a hydrolase activity, acting on carbon-nitrogen (but not peptide) bonds, in linear amides; is a protein lysine deacetylase activity
